flavanone 3-dioxygenase activity
Arabidopsis thaliana, Gene Ontology annotations

Catalysis of the reaction: 2-oxoglutarate + a (2S)-flavan-4-one + O2 = a (2R,3R)-dihydroflavonol + CO2 + succinate.

Identifier: GO:0045486
Parent terms: is a 2-oxoglutarate-dependent dioxygenase activity
Aspect: molecular function
Evidence codes: IBA biological aspect of ancestor; IDA direct assay; IEA electronic annotation; IMP mutant phenotype

Genes annotated directly (2):
- F3H (flavanone 3-hydroxylase): enables, IDA PMID:18657430; IMP PMID:9770503; IEA; IBA
- FLS1 (flavonol synthase 1): enables, IEA
